Organism: Mus musculus
Source: miEAA, GO Annotations indirect mature

microRNAs (3):
mmu-miR-181a-5p mmu-miR-758-3p mmu-miR-182-3p

microRNA set: intracellular sphingolipid homeostasis (GO:0090156)
